# Erythrocytes, Embryos

Organism: Mus musculus
Source: singleCellBase
Tissue: Embryos

Markers, PMID 31118233 (6):
Alad Alas2 Hba-x Hbb-y Hbq1b Hemgn

Markers, PMID 31118233 (6):
- Hbq1b (hemoglobin, theta 1B)
- Hemgn (hemogen)
- Hbb-y (hemoglobin Y, beta-like embryonic chain)
- Alad (aminolevulinate, delta-, dehydratase)
- Alas2 (aminolevulinic acid synthase 2, erythroid)
- Hba-x (hemoglobin X, alpha-like embryonic chain in Hba complex)

Markers, PMID 31907410 (2):
- HbA2
- Alas2 (aminolevulinic acid synthase 2, erythroid)

Markers, PMID 31907410 (2):
Alas2 HbA2

Markers, PMID 32427842 (1):
Gypa

Papers: The molecular anatomy of mammalian upper lip and primary palate fusion at single cell resolution | Erythromyeloid progenitors give rise to a population of osteoclasts that contribute to bone homeostasis and repair | HOX13-dependent chromatin accessibility underlies the transition towards the digit development program
